Organism: Homo sapiens
Source: ChEA3 tissue library, fibroblast
Content: genes co-expressed with the factor in samples of this tissue

Co-expressed genes (300):
CTD-2521M24.4, FCAR, PIGR, CATSPERG, FAM227A, CA5A, DNASE1L3, RP11-307A17.2, ZNF665, ZNF674, LINC02210, SPINK9, IKZF3, CCDC198, RPS6KA5, MPV17L, LRTOMT, AC012454.4, ABCA13, SLC52A1, CAPS, ZNF793, ZNF383, SPN, LRRC57,
ACBD7, HAP1, PDE4C, MS4A7, PLIN5, CABP4, HINFP, TCF23, SNRNP35, AC005281.1, BNIP3P28, ATP1A4, C2orf81, RCSD1, DOC2A, SLC26A8, UNC13C, PAAF1, PRRG4, LY9, DHODH, SV2C, SLC35E3, CHST6, ZNF556,
RP11-270M14.1, CHST12, CYP1A2, TSLIG3C, CTB-167G5.6, RP5-1000K24.2, PRAM1, CRX, FCRL2, ZNF713, SEC14L6, RNF222, CIITA, NCMAP, WHAMM, AC016712.1, CYP4F3, SPRYD4, CYP3A43, ZNF283, NLRC3, CLEC7A, NOS1, TERB1, SYT5,
IGHVII-20-3, SCNM1, CYP4F8, A1BG, ANKRD36BP2, CD84, ACOT11, FBXW10, VAV1, ZBTB8A, ZNF506, BCAS4, GEMIN6, MTCO1P25, RASGRP3, SYTL1, ZNF385C, KRT42P, FAM221A, SLC19A3, DNAAF1, TMEM192, CMB9-22P13.1, CA6, RIMS2,
CMTM7, SPATA6L, CFAP92, RNF125, ABHD1, ARL11, AMD1P4, TRIM73, FFAR4, SACK1F, HAMP, HELB, SMIM31, FAM161A, AC110926.4, IZUMO2, FRMPD1, VENTXP4, ZNF844, NSRP1, TMEM184A, SCAND2P, DLEC1, B3GNT6, FTLP10,
ZNF273, MYCBPAP, TNFRSF9, ACSL6, FRMD4B, ERN2, RRP15, NLRP12, FAM133DP, RPAIN, RP11-1016B18.1, MTND2P12, MEFV, TYW5, STMND1, KIF6, KIR3DX1, DMAC2L, KLRD1, AGBL4, TRAPPC4, CACNG8, CCNB3P1, NIBAN3, P2RX5-TAX1BP3,
POLR1G, ZNF766, RP11-382D8.5, SCIMP, ZNF8, ZC3H12D, PDZD7, RP5-1198O20.5, KCNB1, ZIM3, NR1I3, RP11-454F8.2, WFDC8, RIMKLA, STAP2, IAPP, YWHAQP5, DRC8, IGSF6, VWA5B1, GPR82, AC008565.1, TTPA, AC156455.2, PRR19,
RP11-583F2.1, CRTAM, ZNF716, FER1L5, PSPN, SYNE4, UBXN11, BRI3BP, CFAP97D1, C5AR2, MPIG6B, ZNF90, C2orf92, METTL2B, ODCP, MTND1P10, ARHGEF39, RP11-365F18.3, NOTO, RRN3P1, ZNF788P, SRGAP1, PLEKHD1, LINC03042, SGSM1,
PPP5D1P, ZNF814, ZNF785, CATSPERB, AL354828.1, MAP1LC3C, SUN3, ACSM3, ELMO1, KCTD19, MSH5, RPL21P122, DUOX1, CNPY2, PCDHA4, NWD1, ORC6, CGAS, CYP20A1, ATF7IP2, RASSF6, ZKSCAN3, DNAH3, LRG1, RPS6P20,
CD72, FAM153B, BARX2, VMAC, FCN1, ZNF114, RP13-130D24.1, CEP89, HERC2P5, CARD14, CSF3R, ZNF440, LYRM4, UPF3AP3, TCAF2, GUSBP5, ZBTB43, CTC-281F24.3, HERC2P8, RP11-44F14.1, FNBP1P1, CEACAM1, SPACA9, RP11-231P20.2, GALR1,
CTRC, CTB-134H23.3, NKAP, SNRPD1, EPC1, XRCC2, CEACAM22P, TNFSF14, DND1, CTD-2651B20.5, RP11-586D19.1, CDHR4, TTC22, BNIP3P37, PLD4, TLCD3B, HMGB1P39, SLC4A5, RP11-551L14.4, TCERG1L, AARD, RNASEK-C17orf49, PDE6A, NMUR1, TAF8,
CATIP, SERPINA10, CD28, CCDC174, WHAMMP3, SDS, SWSAP1, ZCCHC8, PLPP2, GGNBP2, C12orf43, TMEM145, NUCLEOLINP1, ZNG1A, CYP4B1, ZNHIT3, MAP3K15, CTD-3088G3.8, TINCR, ZNF99, TMEM266, LILRB1, BICDL1, NDUFA3, RFX4

Transcription factor: ZNF20 (zinc finger protein 20)
